Superficial, late-born cortical layer ii-iv, Brain
Homo sapiens, singleCellBase

Papers: Electrophysiological Maturation of Cerebral Organoids Correlates with Dynamic Morphological and Cellular Development
Tissue: Brain

Markers, PMID 32976764 (1):
- SATB2 (SATB homeobox 2)
